microRNA set: GO0005856 cytoskeleton
Species: Homo sapiens
Database: miEAA, miRWalk GO mature

microRNAs (187):
hsa-let-7a-5p, hsa-let-7b-5p, hsa-let-7c-5p, hsa-let-7d-5p, hsa-let-7e-5p, hsa-let-7f-5p, hsa-let-7g-5p, hsa-miR-1-3p, hsa-miR-100-5p, hsa-miR-101-3p, hsa-miR-101-5p, hsa-miR-103a-3p, hsa-miR-106a-5p, hsa-miR-106b-5p, hsa-miR-107, hsa-miR-10a-5p, hsa-miR-10b-5p, hsa-miR-1180-3p, hsa-miR-122-5p, hsa-miR-1224-5p, hsa-miR-1226-3p, hsa-miR-1227-3p, hsa-miR-1229-3p, hsa-miR-124-3p, hsa-miR-125a-5p,
hsa-miR-125b-5p, hsa-miR-126-3p, hsa-miR-128-3p, hsa-miR-1295a, hsa-miR-1296-5p, hsa-miR-1297, hsa-miR-1301-3p, hsa-miR-1303, hsa-miR-1307-3p, hsa-miR-130b-3p, hsa-miR-130b-5p, hsa-miR-132-3p, hsa-miR-133a-3p, hsa-miR-135a-5p, hsa-miR-138-5p, hsa-miR-140-3p, hsa-miR-141-3p, hsa-miR-142-3p, hsa-miR-145-5p, hsa-miR-146a-5p, hsa-miR-146b-5p, hsa-miR-148a-3p, hsa-miR-148b-3p, hsa-miR-148b-5p, hsa-miR-149-5p,
hsa-miR-151a-5p, hsa-miR-155-5p, hsa-miR-15a-5p, hsa-miR-15b-5p, hsa-miR-16-5p, hsa-miR-17-3p, hsa-miR-17-5p, hsa-miR-181a-5p, hsa-miR-182-5p, hsa-miR-183-5p, hsa-miR-185-5p, hsa-miR-186-5p, hsa-miR-187-3p, hsa-miR-18a-3p, hsa-miR-18a-5p, hsa-miR-1909-3p, hsa-miR-1914-5p, hsa-miR-1915-5p, hsa-miR-192-5p, hsa-miR-193a-3p, hsa-miR-193b-3p, hsa-miR-194-5p, hsa-miR-195-5p, hsa-miR-196a-5p, hsa-miR-196b-5p,
hsa-miR-197-3p, hsa-miR-199a-3p, hsa-miR-19b-1-5p, hsa-miR-19b-3p, hsa-miR-200a-3p, hsa-miR-200b-3p, hsa-miR-200c-3p, hsa-miR-204-5p, hsa-miR-205-5p, hsa-miR-206, hsa-miR-20a-5p, hsa-miR-20b-5p, hsa-miR-21-5p, hsa-miR-215-5p, hsa-miR-218-5p, hsa-miR-221-3p, hsa-miR-222-3p, hsa-miR-223-3p, hsa-miR-23b-3p, hsa-miR-24-3p, hsa-miR-25-3p, hsa-miR-26a-5p, hsa-miR-26b-5p, hsa-miR-28-5p, hsa-miR-296-3p,
hsa-miR-29a-3p, hsa-miR-29b-3p, hsa-miR-29c-3p, hsa-miR-301a-3p, hsa-miR-30a-5p, hsa-miR-30b-5p, hsa-miR-30c-2-3p, hsa-miR-30c-5p, hsa-miR-30d-5p, hsa-miR-30e-3p, hsa-mir-31, hsa-miR-31-3p, hsa-miR-31-5p, hsa-miR-3157-5p, hsa-miR-3176, hsa-miR-32-5p, hsa-miR-320a-3p, hsa-miR-320b, hsa-miR-320c, hsa-miR-324-3p, hsa-miR-324-5p, hsa-miR-326, hsa-miR-330-3p, hsa-miR-330-5p, hsa-miR-331-3p,
hsa-miR-331-5p, hsa-miR-335-5p, hsa-miR-33a-5p, hsa-miR-340-5p, hsa-miR-342-3p, hsa-miR-346, hsa-miR-34a-5p, hsa-miR-3605-3p, hsa-miR-361-3p, hsa-miR-361-5p, hsa-miR-365a-3p, hsa-miR-373-3p, hsa-miR-374b-5p, hsa-miR-375-3p, hsa-miR-378a-3p, hsa-miR-378a-5p, hsa-miR-3934-5p, hsa-miR-421, hsa-miR-423-3p, hsa-miR-423-5p, hsa-miR-424-5p, hsa-miR-425-5p, hsa-miR-4284, hsa-miR-429, hsa-miR-454-3p,
hsa-miR-455-3p, hsa-miR-483-5p, hsa-miR-484, hsa-miR-504-5p, hsa-miR-505-3p, hsa-miR-505-5p, hsa-miR-511-5p, hsa-miR-559, hsa-miR-590-3p, hsa-miR-605-5p, hsa-miR-615-3p, hsa-miR-644a, hsa-miR-652-3p, hsa-miR-661, hsa-miR-7-5p, hsa-miR-708-5p, hsa-miR-744-5p, hsa-miR-760, hsa-miR-766-3p, hsa-miR-769-3p, hsa-miR-769-5p, hsa-miR-874-3p, hsa-miR-877-3p, hsa-miR-877-5p, hsa-miR-9-5p,
hsa-miR-92a-1-5p, hsa-miR-92a-3p, hsa-miR-92b-3p, hsa-miR-93-3p, hsa-miR-93-5p, hsa-miR-935, hsa-miR-940, hsa-miR-96-5p, hsa-miR-98-5p, hsa-miR-99a-5p, hsa-miR-99b-3p, hsa-miR-99b-5p
